Organism: Mus musculus
Source: CellMarker 2.0
Tissue: Muscle
Condition: normal

Marker genes (15):
- Vwf (Von Willebrand factor): experiment (PMID 34815310)
- Cdh5 (cadherin 5): experiment (PMID 32820662)
- Pecam1 (platelet/endothelial cell adhesion molecule 1): experiment (PMID 32820662)
- Cd34 (CD34 antigen): experiment (PMID 32820662)
- Erg (ETS transcription factor): experiment (PMID 32820662)
- Ptprb (protein tyrosine phosphatase receptor type B): experiment (PMID 34341534)
- Tie1 (tyrosine kinase with immunoglobulin-like and EGF-like domains 1): experiment (PMID 32725722, 32820662)
- Tal1 (T cell acute lymphocytic leukemia 1): experiment (PMID 32820662)
- Kdr (kinase insert domain protein receptor): experiment (PMID 32820662)
- Cavin2 (caveolae associated 2): experiment (PMID 34341534)
- Tek (TEK receptor tyrosine kinase): experiment (PMID 32820662)
- Gata2 (GATA binding protein 2): experiment (PMID 32820662)
- Nos3 (nitric oxide synthase 3, endothelial cell): experiment (PMID 32820662)
- Ecscr (endothelial cell surface expressed chemotaxis and apoptosis regulator): experiment (PMID 32820662)
- Vcam1 (vascular cell adhesion molecule 1): experiment (PMID 32820662)

Cell type: Endothelial cell, Muscle
Cell Ontology: CL:0000115
Papers: An estrogen-sensitive fibroblast population drives abdominal muscle fibrosis in an inguinal hernia mouse model. JCI insight 2022 (PMID 35439171) | Reservoir of Fibroblasts Promotes Recovery From Limb Ischemia. Circulation 2020 (PMID 32820662) | Age-related decline of interferon-gamma responses in macrophage impairs satellite cell proliferation and regeneration. Journal of cachexia, sarcopenia and muscle 2020 (PMID 32725722) | Computational reconstruction of the signalling networks surrounding implanted biomaterials from single-cell transcriptomics. Nature biomedical engineering 2021 (PMID 34341534) | Human and rat skeletal muscle single-nuclei multi-omic integrative analyses nominate causal cell types, regulatory elements, and SNPs for complex traits. Genome research 2021 (PMID 34815310)
